Organism: Bos taurus
Source: Gene Ontology annotations
Aspect: cellular component
Evidence codes: IBA biological aspect of ancestor; IEA electronic annotation; ISS sequence or structural similarity

Genes annotated directly (8):
- LRWD1 (leucine rich repeats and WD repeat domain containing 1): part of, IBA; IEA
- MCM2 (minichromosome maintenance complex component 2): part of, IEA
- ORC1: part of, IEA; ISS; IBA
- ORC2: part of, ISS; IBA; IEA
- ORC3: part of, IEA; ISS; IBA
- ORC4: part of, ISS; IBA
- ORC5: part of, IEA
- ORC6: part of, IEA; IBA

GO term: nuclear origin of replication recognition complex
A multisubunit complex that is located at the replication origins of a chromosome in the nucleus.
Identifier: GO:0005664
Synonyms: eukaryotic ORC; nuclear ORC
Parent terms: is a origin recognition complex; is a nuclear protein-containing complex; part of nuclear chromosome
